Fever
Homo sapiens, Human Phenotype Ontology gene annotations

Body temperature elevated above the normal range.

Identifier: HP:0001945
Synonyms: Hyperthermia; Pyrexia
Parent terms: is a Abnormality of temperature regulation
Child terms with annotated genes: Recurrent fever (115); Unexplained fevers (21); Low-grade fever (12); Hyperpyrexia (3); Persistent fever (8)

Genes with this phenotype in their diseases (363):
- KIF1B: neuroblastoma, susceptibility to, 1 (OMIM:256700)
- RNU2-2: developmental and epileptic encephalopathy 119 (OMIM:621304, 1/1)
- DAAM2: Hereditary steroid-resistant nephrotic syndrome (ORPHA:656, occasional)
- JAK2 (Janus kinase 2): Budd-Chiari syndrome (ORPHA:131, frequent); Primary myelofibrosis (ORPHA:824, occasional); myelofibrosis (OMIM:254450)
- UBAC2: Behçet disease (ORPHA:117, very frequent)
- HLA-B: Giant cell arteritis (ORPHA:397, very frequent); Behçet disease (ORPHA:117, very frequent); Reactive arthritis (ORPHA:29207, occasional); 2 more
- SLC5A1: Glucose-galactose malabsorption (ORPHA:35710, very rare)
- CFHR1: hemolytic uremic syndrome, atypical, susceptibility to, 1 (OMIM:235400)
- PIK3CD: Autosomal non-syndromic agammaglobulinemia (ORPHA:33110, very frequent)
- HMGCL: 3-hydroxy-3-methylglutaric aciduria (ORPHA:20, occasional); 3-hydroxy-3-methylglutaric aciduria (OMIM:246450, 3/34)
- H19: Nephroblastoma (ORPHA:654, occasional)
- SLC19A3: biotin-responsive basal ganglia disease (OMIM:607483)
- NUP93: Hereditary steroid-resistant nephrotic syndrome (ORPHA:656, occasional)
- IL23R: Behçet disease (ORPHA:117, very frequent)
- SRSF2: Systemic mastocytosis with associated hematologic neoplasm (ORPHA:98849, frequent)
- BANK1: Systemic lupus erythematosus (ORPHA:536, very frequent)
- ASXL1: Systemic mastocytosis with associated hematologic neoplasm (ORPHA:98849, frequent)
- TICAM1: Herpes simplex virus encephalitis (ORPHA:1930, frequent)
- TBK1: Herpes simplex virus encephalitis (ORPHA:1930, frequent)
- MT-ND1: Mitochondrial DNA-associated Leigh syndrome (ORPHA:255210, occasional); MELAS (ORPHA:550, occasional)
- IL1R1 (interleukin 1 receptor type 1): chronic recurrent multifocal osteomyelitis 3 (OMIM:259680, 2/6)
- NRAS: Langerhans cell histiocytosis (ORPHA:389, frequent)
- NGLY1: congenital disorder of deglycosylation 1 (OMIM:615273)
- BCL10 (BCL10 immune signaling adaptor): MALT lymphoma (ORPHA:52417, very frequent)
- CFTR: Idiopathic bronchiectasis (ORPHA:60033, occasional); hereditary chronic pancreatitis (OMIM:167800)
- HTR1A: menstrual cycle-dependent periodic fever (OMIM:614674)
- NUP205 (nucleoporin 205): Hereditary steroid-resistant nephrotic syndrome (ORPHA:656, occasional)
- GAA (alpha glucosidase): glycogen storage disease II (OMIM:232300)
- ERAP1: Behçet disease (ORPHA:117, very frequent)
- PTPRO: Hereditary steroid-resistant nephrotic syndrome (ORPHA:656, occasional)
- ADA2: deficiency of adenosine deaminase 2 (OMIM:615688, 13/24)
- IGH: Follicular lymphoma (ORPHA:545, very frequent); Mantle cell lymphoma (ORPHA:52416, frequent); MALT lymphoma (ORPHA:52417, very frequent)
- TP53: Osteosarcoma (ORPHA:668, very rare)
- NUP107: Hereditary steroid-resistant nephrotic syndrome (ORPHA:656, occasional)
- TNFRSF11B: Familial calcium pyrophosphate deposition (ORPHA:1416, occasional)
- MT-ND6: Mitochondrial DNA-associated Leigh syndrome (ORPHA:255210, occasional); MELAS (ORPHA:550, occasional)
- NPM1: Acute promyelocytic leukemia (ORPHA:520, frequent)
- EIF2AK3: Wolcott-Rallison syndrome (ORPHA:1667, occasional)
- HLA-DPA1: Granulomatosis with polyangiitis (ORPHA:900, very frequent)
- RMRP: Omenn syndrome (ORPHA:39041, frequent)
- CFHR3: hemolytic uremic syndrome, atypical, susceptibility to, 1 (OMIM:235400)
- SPI1: Autosomal non-syndromic agammaglobulinemia (ORPHA:33110, very frequent)
- RAG1: Omenn syndrome (ORPHA:39041, frequent); T-B-NK+  severe combined immunodeficiency due to complete RAG1/2 deficiency (ORPHA:331206, frequent); Alpha/Beta T-Cell Lymphopenia with Gamma/Delta T-Cell Expansion, Severe Cytomegalovirus Infection, and Autoimmunity (OMIM:609889, 1/1)
- IL2RG: Omenn syndrome (ORPHA:39041, frequent)
- CIITA (class II major histocompatibility complex transactivator): rheumatoid arthritis (OMIM:180300)
- RNU5B-1: neurodevelopmental disorder with seizures and joint laxity (OMIM:621302, 1/5)
- DCLRE1C: Omenn syndrome (ORPHA:39041, frequent)
- RANBP2: Familial acute necrotizing encephalopathy (ORPHA:88619, frequent)
- TRIP13: Nephroblastoma (ORPHA:654, occasional)
- RPL17: Diamond-Blackfan anemia 22 (OMIM:621262, 1/1)
- TBC1D8B: Hereditary steroid-resistant nephrotic syndrome (ORPHA:656, occasional)
- NFU1: hereditary spastic paraplegia 93 (OMIM:620938, 1/1)
- GPR35: Primary sclerosing cholangitis (ORPHA:171, frequent)
- BLK: Systemic lupus erythematosus (ORPHA:536, very frequent)
- ERCC5: Xeroderma pigmentosum (ORPHA:910, very frequent)
- EEFSEC: neurodevelopmental disorder with progressive spasticity and brain abnormalities (OMIM:621102, 1/1)
- STAT5B: Acute promyelocytic leukemia (ORPHA:520, frequent)
- ANK1: Hereditary spherocytosis (ORPHA:822, occasional)
- UQCRH (ubiquinol-cytochrome c reductase hinge protein): mitochondrial complex III deficiency, nuclear type 11 (OMIM:620137, 1/2)
- SPTB: Hereditary elliptocytosis (ORPHA:288, very rare); Hereditary spherocytosis (ORPHA:822, occasional)
- IGLL1: Autosomal non-syndromic agammaglobulinemia (ORPHA:33110, very frequent)
- NCF2: Chronic granulomatous disease (ORPHA:379, very frequent)
- GFI1: Autosomal dominant severe congenital neutropenia (ORPHA:486, frequent)
- HAVCR2: subcutaneous panniculitis-like T-cell lymphoma (OMIM:618398); Subcutaneous panniculitis-like T-cell lymphoma (ORPHA:86884, frequent)
- COL4A3: Hereditary steroid-resistant nephrotic syndrome (ORPHA:656, occasional)
- BTK: X-linked agammaglobulinemia (ORPHA:47, very frequent)
- LMO1: Neuroblastoma (ORPHA:635, frequent)
- TBL1XR1: Acute promyelocytic leukemia (ORPHA:520, frequent)
- DNM1L: encephalopathy, lethal, due to defective mitochondrial peroxisomal fission 1 (OMIM:614388, 1/1)
- COL1A1: Caffey disease (ORPHA:1310, frequent); Caffey disease (OMIM:114000)
- TLR3: Herpes simplex virus encephalitis (ORPHA:1930, frequent)
- IL12A-AS1: Behçet disease (ORPHA:117, very frequent)
- ALDOA: Glycogen storage disease due to aldolase A deficiency (ORPHA:57, very frequent)
- ZFYVE19: cholestasis, progressive familial intrahepatic, 9 (OMIM:619849, 2/9)
- CTRC: hereditary chronic pancreatitis (OMIM:167800)
- LIN28B: Neuroblastoma (ORPHA:635, frequent)
- MT-CO2: MELAS (ORPHA:550, occasional)
- NUP160: Hereditary steroid-resistant nephrotic syndrome (ORPHA:656, occasional)
- IL12B: Takayasu arteritis (ORPHA:3287, very frequent)
- PIK3R1: Autosomal non-syndromic agammaglobulinemia (ORPHA:33110, very frequent)
- C4A: Behçet disease (ORPHA:117, very frequent); Systemic lupus erythematosus (ORPHA:536, very frequent)
- TREX1: Aicardi-Goutieres syndrome 1 (OMIM:225750); Systemic lupus erythematosus (ORPHA:536, very frequent)
- IFIH1 (interferon induced with helicase C domain 1): Aicardi-Goutieres syndrome 7 (OMIM:615846, 1/5)
- MRPS7: combined oxidative phosphorylation deficiency 34 (OMIM:617872, 1/2)
- G6PD: anemia, nonspherocytic hemolytic, due to G6PD deficiency (OMIM:300908, 11/11)
- SPINK1: hereditary chronic pancreatitis (OMIM:167800)
- SLC4A1: Hereditary spherocytosis (ORPHA:822, occasional)
- CR2: Systemic lupus erythematosus (ORPHA:536, very frequent); immunodeficiency, common variable, 7 (OMIM:614699, 1/1)
- ANLN: Hereditary steroid-resistant nephrotic syndrome (ORPHA:656, occasional)
- MT-CYB: Histiocytoid cardiomyopathy (ORPHA:137675, occasional)
- CRB2: Hereditary steroid-resistant nephrotic syndrome (ORPHA:656, occasional)
- BIRC3: MALT lymphoma (ORPHA:52417, very frequent)
- CYP21A2: classic congenital adrenal hyperplasia due to 21-hydroxylase deficiency (OMIM:201910)
- GAPVD1: Hereditary steroid-resistant nephrotic syndrome (ORPHA:656, occasional)
- SCYL1 (SCY1 like pseudokinase 1): Acute infantile liver failure-cerebellar ataxia-peripheral sensory motor neuropathy syndrome (ORPHA:466794, frequent)
- TCF4: Primary sclerosing cholangitis (ORPHA:171, frequent)
- EDA: X-linked hypohidrotic ectodermal dysplasia (OMIM:305100, 1/1)
- SH2B3: myelofibrosis (OMIM:254450)
- LBR: Reynolds syndrome (ORPHA:779, frequent)
- ABCC6: Generalized arterial calcification of infancy (ORPHA:51608, occasional)
- HMBS: Acute intermittent porphyria (ORPHA:79276, occasional)
- AVP: Hereditary arginine vasopressin deficiency (ORPHA:30925, frequent)
- TNIP1: Systemic lupus erythematosus (ORPHA:536, very frequent)
- LIFR (LIF receptor subunit alpha): Stüve-Wiedemann syndrome 1 (OMIM:601559, 6/6)
- SLC29A3: H syndrome (OMIM:602782, 2/3)
- IRF5: Systemic lupus erythematosus (ORPHA:536, very frequent)
- NLRC4 (NLR family CARD domain containing 4): familial cold autoinflammatory syndrome 4 (OMIM:616115); periodic fever-infantile enterocolitis-autoinflammatory syndrome (OMIM:616050, 1/1)
- MT-ND5: Mitochondrial DNA-associated Leigh syndrome (ORPHA:255210, occasional); MELAS (ORPHA:550, occasional)
- MST1: Primary sclerosing cholangitis (ORPHA:171, frequent)
- IRAK1: Systemic lupus erythematosus (ORPHA:536, very frequent); Pediatric systemic lupus erythematosus (ORPHA:93552, frequent)
- PTPRC: immunodeficiency 105 (OMIM:619924, 1/1)
- STAT4: Behçet disease (ORPHA:117, very frequent); Systemic lupus erythematosus (ORPHA:536, very frequent); Pediatric systemic lupus erythematosus (ORPHA:93552, frequent)
- NDUFA2: mitochondrial complex I deficiency, nuclear type 13 (OMIM:618235, 1/2)
- RUNX1: Chronic myeloid leukemia (ORPHA:521, frequent)
- CCR1: Behçet disease (ORPHA:117, very frequent)
- EPB42: Hereditary spherocytosis (ORPHA:822, occasional)
- MT-TF: MELAS (ORPHA:550, occasional)
- KLHL7 (kelch like family member 7): PERCHING syndrome (OMIM:617055, 4/4)
- CASK: anemia, nonspherocytic hemolytic, due to G6PD deficiency (OMIM:300908, 11/11)
- UBE2L3: Systemic lupus erythematosus (ORPHA:536, very frequent)
- DDB2: Xeroderma pigmentosum (ORPHA:910, very frequent)
- KANK2: Hereditary steroid-resistant nephrotic syndrome (ORPHA:656, occasional)
- KIAA0319L: Systemic lupus erythematosus (ORPHA:536, very frequent)
- IL12A: Behçet disease (ORPHA:117, very frequent)
- TOP2B: B-cell immunodeficiency, distal limb anomalies, and urogenital malformations (OMIM:609296, 1/1)
- PSTPIP1: PAPA syndrome (ORPHA:69126, very frequent)
- KLRC4: Behçet disease (ORPHA:117, very frequent)
- MT-TQ: MELAS (ORPHA:550, occasional)
- MIF: Systemic-onset juvenile idiopathic arthritis (ORPHA:85414, very frequent)
- IL7R: Omenn syndrome (ORPHA:39041, frequent); T-B+NK+ severe combined immunodeficiency due to IL-7Ralpha deficiency (ORPHA:169154, occasional)
- CD28: Classic mycosis fungoides (ORPHA:2584, very rare)
- MLX: Takayasu arteritis (ORPHA:3287, very frequent)
- ARHGAP24: Hereditary steroid-resistant nephrotic syndrome (ORPHA:656, occasional)
- CPT2: encephalopathy, acute, infection-induced, susceptibility to, 4 (OMIM:614212); carnitine palmitoyl transferase II deficiency, neonatal form (OMIM:608836, 1/2)
- BACH2: immunodeficiency 60 (OMIM:618394)
- IRF4: Whipple disease (ORPHA:3452, very frequent)
- WAS: Wiskott-Aldrich syndrome (ORPHA:906, very frequent)
- PTPN22: Giant cell arteritis (ORPHA:397, very frequent); Systemic lupus erythematosus (ORPHA:536, very frequent); Granulomatosis with polyangiitis (ORPHA:900, very frequent); 1 more
- ATP13A2: Kufor-Rakeb syndrome (ORPHA:306674, occasional)
- BCOR: Acute promyelocytic leukemia (ORPHA:520, frequent)
- SAT1: Pediatric systemic lupus erythematosus (ORPHA:93552, frequent)
- PHOX2B: Neuroblastoma (ORPHA:635, frequent)
- SLC12A1 (solute carrier family 12 member 1): Bartter disease type 1 (OMIM:601678)
- REST: Nephroblastoma (ORPHA:654, occasional)
- XPC: Xeroderma pigmentosum (ORPHA:910, very frequent)
- IRAK4: Transient predisposition to invasive pyogenic bacterial infection (ORPHA:70592, occasional)
- LPIN2: Majeed syndrome (ORPHA:77297, very frequent)
- SLC34A2: Pulmonary alveolar microlithiasis (ORPHA:60025, very rare)
- NAB2 (NGFI-A binding protein 2): Solitary fibrous tumor (ORPHA:2126, very rare)
- CPOX (coproporphyrinogen oxidase): Hereditary coproporphyria (ORPHA:79273)
- NHEJ1: Cernunnos-XLF deficiency (OMIM:611291, 1/1)
- RYR1: Malignant hyperthermia of anesthesia (ORPHA:423, frequent)
- MALT1: MALT lymphoma (ORPHA:52417, very frequent)
- ETS1: Systemic lupus erythematosus (ORPHA:536, very frequent)
- PXK: Systemic lupus erythematosus (ORPHA:536, very frequent)
- SLC22A4: rheumatoid arthritis (OMIM:180300)
- RAB27A: Griscelli syndrome type 2 (ORPHA:79477, occasional); Griscelli syndrome type 2 (OMIM:607624, 1/1)
- NUMA1: Acute promyelocytic leukemia (ORPHA:520, frequent)
- CACNA1S: Malignant hyperthermia of anesthesia (ORPHA:423, frequent); malignant hyperthermia, susceptibility to, 5 (OMIM:601887)
- ZNF699: DEGCAGS syndrome (OMIM:619488, 2/13)
- GLA: Fabry disease (ORPHA:324, occasional)
- AP1S3: Generalized pustular psoriasis (ORPHA:247353, frequent)
- MT-TK: Mitochondrial DNA-associated Leigh syndrome (ORPHA:255210, occasional)
- CYBB: Chronic granulomatous disease (ORPHA:379, very frequent); granulomatous disease, chronic, X-linked (OMIM:306400, 1/1)
- GYPC: Hereditary elliptocytosis (ORPHA:288, very rare)
- SPP1: Systemic lupus erythematosus (ORPHA:536, very frequent); Pediatric systemic lupus erythematosus (ORPHA:93552, frequent)
- NUP85: Hereditary steroid-resistant nephrotic syndrome (ORPHA:656, occasional)
- AVIL: Hereditary steroid-resistant nephrotic syndrome (ORPHA:656, occasional)
- IRF1: immunodeficiency 117 (OMIM:620668, 2/2)
- IFNGR1: Behçet disease (ORPHA:117, very frequent); immunodeficiency 27A (OMIM:209950)
- TCIRG1: Autosomal dominant severe congenital neutropenia (ORPHA:486, frequent)
- STAT6: Solitary fibrous tumor (ORPHA:2126, very rare)
- SCNN1G: Idiopathic bronchiectasis (ORPHA:60033, occasional)
- BCR (BCR activator of RhoGEF and GTPase): Chronic myeloid leukemia (ORPHA:521, frequent)
- STAT3: Acute promyelocytic leukemia (ORPHA:520, frequent); Autosomal dominant hyper-IgE syndrome due to STAT3 deficiency (ORPHA:2314, occasional)
- TRIM28: Nephroblastoma (ORPHA:654, occasional)
- IL10: rheumatoid arthritis (OMIM:180300); Behçet disease (ORPHA:117, very frequent); Systemic lupus erythematosus (ORPHA:536, very frequent)
- NCF1: Chronic granulomatous disease (ORPHA:379, very frequent)
- MCCC1: 3-methylcrotonyl-CoA carboxylase 1 deficiency (OMIM:210200, 1/1)
- CD27: lymphoproliferative syndrome 2 (OMIM:615122, 6/19)
- SPTA1 (spectrin alpha, erythrocytic 1): Hereditary elliptocytosis (ORPHA:288, very rare); Hereditary spherocytosis (ORPHA:822, occasional)
- KRT18: cirrhosis, familial (OMIM:215600)
- DNASE1: Systemic lupus erythematosus (ORPHA:536, very frequent)
- NCF4: Chronic granulomatous disease (ORPHA:379, very frequent)
- PMM2: PMM2-CDG (ORPHA:79318, occasional)
- PRTN3: Granulomatosis with polyangiitis (ORPHA:900, very frequent)
- CD247: T-B+NK+ severe combined immunodeficiency due to CD3delta/CD3epsilon/CD3zeta deficiency (ORPHA:169160, frequent)
- BTNL2: Sarcoidosis (ORPHA:797, frequent)
- ACTN4: Hereditary steroid-resistant nephrotic syndrome (ORPHA:656, occasional)
- LAMA5: Hereditary steroid-resistant nephrotic syndrome (ORPHA:656, occasional)
- CD79A: Autosomal non-syndromic agammaglobulinemia (ORPHA:33110, very frequent)
- PIK3CG: immunodeficiency 97 with autoinflammation (OMIM:619802, 1/1)
- CHEK2: Osteosarcoma (ORPHA:668, very rare)
- FOXP1: MALT lymphoma (ORPHA:52417, very frequent)
- ERCC3: Xeroderma pigmentosum (ORPHA:910, very frequent)
- POU6F2: Nephroblastoma (ORPHA:654, occasional)
- CD3D (CD3 delta subunit of T-cell receptor complex): T-B+NK+ severe combined immunodeficiency due to CD3delta/CD3epsilon/CD3zeta deficiency (ORPHA:169160, frequent)
- RAG2: Omenn syndrome (ORPHA:39041, frequent); T-B-NK+  severe combined immunodeficiency due to complete RAG1/2 deficiency (ORPHA:331206, frequent)
- MT-ND2: Mitochondrial DNA-associated Leigh syndrome (ORPHA:255210, occasional)
- TRANK1: Kleine-Levin syndrome (ORPHA:33543, frequent)
- HLA-DRB1: Giant cell arteritis (ORPHA:397, very frequent); Follicular lymphoma (ORPHA:545, very frequent); Systemic lupus erythematosus (ORPHA:536, very frequent); 5 more
- AQP2: Arginine vasopressin resistance (ORPHA:223, frequent)
- SCNN1B: Idiopathic bronchiectasis (ORPHA:60033, occasional)
- LACC1: Systemic-onset juvenile idiopathic arthritis (ORPHA:85414, very frequent)
- IL6: Systemic-onset juvenile idiopathic arthritis (ORPHA:85414, very frequent)
- IGHM: Autosomal non-syndromic agammaglobulinemia (ORPHA:33110, very frequent)
- FCGR2B: Systemic lupus erythematosus (ORPHA:536, very frequent)
- RB1: Osteosarcoma (ORPHA:668, very rare)
- BRCA1: Cholangiocarcinoma (ORPHA:70567, occasional)
- NOD2: Blau syndrome (ORPHA:90340, frequent)
- MPL: Primary myelofibrosis (ORPHA:824, occasional); myelofibrosis (OMIM:254450)
- CLPB: Autosomal dominant severe congenital neutropenia (ORPHA:486, frequent)
- PML: Acute promyelocytic leukemia (ORPHA:520, frequent)
- CHD7: Omenn syndrome (ORPHA:39041, frequent)
- MT-ND3: Mitochondrial DNA-associated Leigh syndrome (ORPHA:255210, occasional)
- CTR9: Nephroblastoma (ORPHA:654, occasional)
- SCNN1A: Idiopathic bronchiectasis (ORPHA:60033, occasional)
- POMP (proteasome maturation protein): proteasome-associated autoinflammatory syndrome 2 (OMIM:618048, 1/1)
- ELANE: cyclic neutropenia (OMIM:162800); Autosomal dominant severe congenital neutropenia (ORPHA:486, frequent)
- CALR: Budd-Chiari syndrome (ORPHA:131, frequent); Primary myelofibrosis (ORPHA:824, occasional); myelofibrosis (OMIM:254450)
- MYCN: Neuroblastoma (ORPHA:635, frequent)
- CD3E: T-B+NK+ severe combined immunodeficiency due to CD3delta/CD3epsilon/CD3zeta deficiency (ORPHA:169160, frequent)
- IL27RA: Immunodeficiency 134 (Epstein-Barr virus-specific) (OMIM:621405, 3/3)
- TSPOAP1: Autosomal recessive dopa-responsive dystonia (ORPHA:101150, occasional)
- IFNG: immunodeficiency 69 (OMIM:618963, 2/2)
- CD2AP (CD2 associated protein): Hereditary steroid-resistant nephrotic syndrome (ORPHA:656, occasional)
- ATP1A2: migraine, familial hemiplegic, 2 (OMIM:602481, 5/8)
- ROS1: Cholangiocarcinoma (ORPHA:70567, occasional)
- TNFAIP3: Systemic lupus erythematosus (ORPHA:536, very frequent)
- PRSS2: hereditary chronic pancreatitis (OMIM:167800)
- PLCE1 (phospholipase C epsilon 1): Hereditary steroid-resistant nephrotic syndrome (ORPHA:656, occasional)
- WT1: Nephroblastoma (ORPHA:654, occasional); Hereditary steroid-resistant nephrotic syndrome (ORPHA:656, occasional)
- OBSCN (obscurin, cytoskeletal calmodulin and titin-interacting RhoGEF): Genetic recurrent myoglobinuria (ORPHA:99845, very frequent)
- TLR7 (toll like receptor 7): systemic lupus erythematosus 17 (OMIM:301080, 1/3); Systemic lupus erythematosus (ORPHA:536, very frequent)
- ALK: Neuroblastoma (ORPHA:635, frequent)
- CD4: Whipple disease (ORPHA:3452, very frequent)
- NFKBIL1: rheumatoid arthritis (OMIM:180300)
- AK2: Reticular dysgenesis (ORPHA:33355, frequent)
- LYST: Chédiak-Higashi syndrome (ORPHA:167, frequent)
- SPTBN1: developmental delay, impaired speech, and behavioral abnormalities (OMIM:619475, 2/29)
- INF2: Hereditary steroid-resistant nephrotic syndrome (ORPHA:656, occasional)
- PRKAR1A: Familial atrial myxoma (ORPHA:615, occasional); Acute promyelocytic leukemia (ORPHA:520, frequent)
- UNC93B1: Herpes simplex virus encephalitis (ORPHA:1930, frequent)
- ZBTB16: Acute promyelocytic leukemia (ORPHA:520, frequent)
- FIP1L1: Acute promyelocytic leukemia (ORPHA:520, frequent)
- MT-TL1: Mitochondrial DNA-associated Leigh syndrome (ORPHA:255210, occasional); MELAS (ORPHA:550, occasional)
- ERCC2: Xeroderma pigmentosum (ORPHA:910, very frequent)
- IKZF1: Stevens-Johnson syndrome (ORPHA:36426, very frequent)
- STX11: familial hemophagocytic lymphohistiocytosis 4 (OMIM:603552, 24/24); Familial hemophagocytic lymphohistiocytosis (ORPHA:540, very frequent)
- TET2: Systemic mastocytosis with associated hematologic neoplasm (ORPHA:98849, frequent); Primary myelofibrosis (ORPHA:824, occasional)
- NUDCD3: Omenn syndrome (ORPHA:39041, frequent)
- ABL1: Chronic myeloid leukemia (ORPHA:521, frequent)
- MT-TH: MELAS (ORPHA:550, occasional)
- MT-TW: Mitochondrial DNA-associated Leigh syndrome (ORPHA:255210, occasional); MELAS (ORPHA:550, occasional)
- GATA2: GATA2 deficiency spectrum (ORPHA:228423, frequent)
- CD244: rheumatoid arthritis (OMIM:180300)
- UNC13D: Familial hemophagocytic lymphohistiocytosis (ORPHA:540, very frequent); familial hemophagocytic lymphohistiocytosis 3 (OMIM:608898)
- ANKH: Familial calcium pyrophosphate deposition (ORPHA:1416, occasional)
- UBR5: neurodevelopmental disorder with speech delay and behavioral abnormalities (OMIM:621372, 1/26)
- MT-CO3: MELAS (ORPHA:550, occasional); Genetic recurrent myoglobinuria (ORPHA:99845, very frequent)
- IGHG1: Systemic lupus erythematosus (ORPHA:536, very frequent)
- TLR4: Behçet disease (ORPHA:117, very frequent)
- MYD88: Waldenström macroglobulinemia (ORPHA:33226, occasional); Transient predisposition to invasive pyogenic bacterial infection (ORPHA:70592, occasional)
- HACE1: Neuroblastoma (ORPHA:635, frequent)
- MT-ATP6: Mitochondrial DNA-associated Leigh syndrome (ORPHA:255210, occasional)
- ACAT1: Beta-ketothiolase deficiency (ORPHA:134, very frequent)
- TRPC6: Hereditary steroid-resistant nephrotic syndrome (ORPHA:656, occasional)
- ARHGDIA: Hereditary steroid-resistant nephrotic syndrome (ORPHA:656, occasional)
- NPHS2: Hereditary steroid-resistant nephrotic syndrome (ORPHA:656, occasional)
- STAT1: autoimmune enteropathy and endocrinopathy - susceptibility to chronic infections syndrome (OMIM:614162, 2/5)
- TRAF3: Herpes simplex virus encephalitis (ORPHA:1930, frequent)
- TSC2: Lymphangioleiomyomatosis (ORPHA:538, occasional)
- CFH: hemolytic uremic syndrome, atypical, susceptibility to, 1 (OMIM:235400)
- KCNJ1: Bartter disease type 2 (OMIM:241200)
- MT-CO1: MELAS (ORPHA:550, occasional); Genetic recurrent myoglobinuria (ORPHA:99845, very frequent)
- MT-TS1: MELAS (ORPHA:550, occasional)
- STXBP2: Familial hemophagocytic lymphohistiocytosis (ORPHA:540, very frequent); familial hemophagocytic lymphohistiocytosis 5 (OMIM:613101, 1/1)
- SMARCAL1: Schimke immuno-osseous dysplasia (OMIM:242900, 1/1)
- AVPR2: Arginine vasopressin resistance (ORPHA:223, frequent)
- OTULIN: autoinflammation, panniculitis, and dermatosis syndrome, autosomal dominant (OMIM:621030, 2/2)
- FAS: Behçet disease (ORPHA:117, very frequent); Vogt-Koyanagi-Harada disease (ORPHA:3437, occasional)
- ENPP1: Generalized arterial calcification of infancy (ORPHA:51608, occasional)
- JAZF1: Systemic lupus erythematosus (ORPHA:536, very frequent)
- IRF2BP2: Acute promyelocytic leukemia (ORPHA:520, frequent)
- DST: lethal congenital contracture syndrome 12 (OMIM:621511, 1/1); hereditary sensory and autonomic neuropathy type 6 (OMIM:614653)
- TCF3: Autosomal non-syndromic agammaglobulinemia (ORPHA:33110, very frequent)
- ANKFY1: Hereditary steroid-resistant nephrotic syndrome (ORPHA:656, occasional)
- FBP1: fructose-1,6-bisphosphatase deficiency (OMIM:229700)
- MT-TV: Mitochondrial DNA-associated Leigh syndrome (ORPHA:255210, occasional)
- LCK: severe combined immunodeficiency due to LCK deficiency (OMIM:615758, 1/1)
- PDCD1: Systemic lupus erythematosus (ORPHA:536, very frequent)
- POLR3A (RNA polymerase III subunit A): Wiedemann-Rautenstrauch syndrome (ORPHA:3455, frequent)
- CTLA4: Systemic lupus erythematosus (ORPHA:536, very frequent); Granulomatosis with polyangiitis (ORPHA:900, very frequent); Classic mycosis fungoides (ORPHA:2584, very rare)
- TSC1 (TSC complex subunit 1): Lymphangioleiomyomatosis (ORPHA:538, occasional)
- GPC3 (glypican 3): Nephroblastoma (ORPHA:654, occasional)
- NLRP3: autosomal dominant nonsyndromic deafness 34 (OMIM:617772); Muckle-Wells syndrome (ORPHA:575, occasional); familial cold autoinflammatory syndrome 1 (OMIM:120100, 1/1); 2 more
- MTHFS: neurodevelopmental disorder with microcephaly, epilepsy, and hypomyelination (OMIM:618367, 1/2)
- MEFV: Familial Mediterranean fever (ORPHA:342, very frequent); Behçet disease (ORPHA:117, very frequent)
- PRNP: fatal familial insomnia (OMIM:600072); Fatal familial insomnia (ORPHA:466, occasional)
- NABP1: Acute promyelocytic leukemia (ORPHA:520, frequent)
- HLA-DPB1: Granulomatosis with polyangiitis (ORPHA:900, very frequent)
- CD79B: Autosomal non-syndromic agammaglobulinemia (ORPHA:33110, very frequent)
- CACNA1A: migraine, familial hemiplegic, 1 (OMIM:141500)
- XIAP (X-linked inhibitor of apoptosis): X-linked lymphoproliferative disease due to XIAP deficiency (OMIM:300635, 9/10)
- MECP2 (methyl-CpG binding protein 2): Systemic lupus erythematosus (ORPHA:536, very frequent)
- EIF2B1: leukoencephalopathy with vanishing white matter 1 (OMIM:603896)
- BRCA2: Nephroblastoma (ORPHA:654, occasional); Cholangiocarcinoma (ORPHA:70567, occasional)
- CYBC1 (cytochrome b-245 chaperone 1): Chronic granulomatous disease (ORPHA:379, very frequent); granulomatous disease, chronic, autosomal recessive, 5 (OMIM:618935, 1/1)
- MT-TS2 (mitochondrially encoded tRNA serine 2 (AGU/C)): MELAS (ORPHA:550, occasional)
- BLNK: Autosomal non-syndromic agammaglobulinemia (ORPHA:33110, very frequent)
- KIT: Systemic mastocytosis with associated hematologic neoplasm (ORPHA:98849, frequent)
- IL36RN: Generalized pustular psoriasis (ORPHA:247353, frequent); psoriasis 14, pustular (OMIM:614204)
- MAGI2: Hereditary steroid-resistant nephrotic syndrome (ORPHA:656, occasional)
- FAH: tyrosinemia type I (OMIM:276700, 9/18)
- PRSS1 (serine protease 1): hereditary chronic pancreatitis (OMIM:167800)
- TH: Autosomal recessive dopa-responsive dystonia (ORPHA:101150, occasional)
- CYBA: Chronic granulomatous disease (ORPHA:379, very frequent)
- NUP133: Hereditary steroid-resistant nephrotic syndrome (ORPHA:656, occasional)
- SRP19: Autosomal dominant severe congenital neutropenia (ORPHA:486, frequent)
- PTCRA: immunodeficiency 126, susceptibility to (OMIM:620931, 1/1)
- LYN: autoinflammatory disease, systemic, with vasculitis (OMIM:620376, 3/3)
- NOTCH3: autosomal recessive cerebral arteriopathy with subcortical infarcts and leukoencephalopathy 1 (OMIM:621295, 1/1)
- BCL2: Follicular lymphoma (ORPHA:545, very frequent)
- ADAMTS13: congenital thrombotic thrombocytopenic purpura (OMIM:274150)
- MT-ND4 (mitochondrially encoded NADH dehydrogenase 4): Mitochondrial DNA-associated Leigh syndrome (ORPHA:255210, occasional); MELAS (ORPHA:550, occasional)
- MYO1E: Hereditary steroid-resistant nephrotic syndrome (ORPHA:656, occasional)
- MCM10: immunodeficiency 80 with or without congenital cardiomyopathy (OMIM:619313, 1/1)
- SEMA4D: Primary sclerosing cholangitis (ORPHA:171, frequent)
- PSMB9: proteasome-associated autoinflammatory syndrome 6 (OMIM:620796, 3/3)
- LIPA: Wolman disease (ORPHA:75233, occasional); Wolman disease (OMIM:620151, 1/1)
- TNFSF4: Systemic lupus erythematosus (ORPHA:536, very frequent)
- COQ8B: Hereditary steroid-resistant nephrotic syndrome (ORPHA:656, occasional)
- C4B: Systemic lupus erythematosus (ORPHA:536, very frequent)
- IRF8: immunodeficiency 32B (OMIM:226990, 1/1); Mendelian susceptibility to mycobacterial diseases due to partial IRF8 deficiency (OMIM:614893, 1/2); Mendelian susceptibility to mycobacterial diseases due to partial IRF8 deficiency (ORPHA:319600, very frequent)
- FCGR3B: Systemic lupus erythematosus (ORPHA:536, very frequent); Neonatal alloimmune neutropenia (ORPHA:464370, occasional)
- PKHD1 (PKHD1 ciliary IPT domain containing fibrocystin/polyductin): Caroli disease (ORPHA:53035, occasional)
- EPB41 (erythrocyte membrane protein band 4.1): Hereditary elliptocytosis (ORPHA:288, very rare)
- ADA: Omenn syndrome (ORPHA:39041, frequent)
- NPHS1: Hereditary steroid-resistant nephrotic syndrome (ORPHA:656, occasional)
- PTPN3: Cholangiocarcinoma (ORPHA:70567, occasional)
- PAX2: Hereditary steroid-resistant nephrotic syndrome (ORPHA:656, occasional)
- ITGAM: Systemic lupus erythematosus (ORPHA:536, very frequent)
- DNASE2: autoinflammatory-pancytopenia syndrome due to DNASE2 deficiency (OMIM:619858, 1/1)
- RARA: Acute promyelocytic leukemia (ORPHA:520, frequent)
- EMP2: Hereditary steroid-resistant nephrotic syndrome (ORPHA:656, occasional)
- F5: Budd-Chiari syndrome (ORPHA:131, frequent)
- P4HA2: Giant cell arteritis (ORPHA:397, very frequent)
- LRRC8A: Autosomal non-syndromic agammaglobulinemia (ORPHA:33110, very frequent)
- MAP2K1: Langerhans cell histiocytosis (ORPHA:389, frequent)
- XPA: Xeroderma pigmentosum (ORPHA:910, very frequent)
- ATM: Mantle cell lymphoma (ORPHA:52416, frequent)
- APOL1: Hereditary steroid-resistant nephrotic syndrome (ORPHA:656, occasional)
- NUP37: Hereditary steroid-resistant nephrotic syndrome (ORPHA:656, occasional)
- ABCC2: Dubin-Johnson syndrome (ORPHA:234, occasional)
- ALPL: infantile hypophosphatasia (OMIM:241500)
- PRF1: familial hemophagocytic lymphohistiocytosis 2 (OMIM:603553, 102/105); Familial hemophagocytic lymphohistiocytosis (ORPHA:540, very frequent)
- CCND1: Mantle cell lymphoma (ORPHA:52416, frequent)
- ERCC4: Xeroderma pigmentosum (ORPHA:910, very frequent)
- DIS3L2: Nephroblastoma (ORPHA:654, occasional)
- PSMB10: Omenn syndrome (ORPHA:39041, frequent)
- BCL6: Follicular lymphoma (ORPHA:545, very frequent)
- TNFRSF1B: Classic mycosis fungoides (ORPHA:2584, very rare)
- LPIN1: myoglobinuria, acute recurrent, autosomal recessive (OMIM:268200); Genetic recurrent myoglobinuria (ORPHA:99845, very frequent)

Genes in whose patients this phenotype was looked for and not seen (2):
- ELF4 : autoinflammatory syndrome, familial, X-linked, Behcet-like 2 (OMIM:301074, 0/1)
- IKZF2 (IKAROS family zinc finger 2): immunodysregulation with variable immunodeficiency and autoimmunity (OMIM:621233, 0/1)

Further genes annotated to more specific terms (94):
RNASEH2C, PLD4, IL2RA, MVK, STAT2, HEPHL1, CRLF1, CEBPE, SAMHD1, SH2D1A, FOCAD, SCO2, CRLS1, RNASEH2B, SLC19A1, DOCK2, HNRNPK, IBA57, PRKCD, DEF6, C3, PTPN2, NLRP12, H4C5, CYP11B2,
RBCK1, SPINK5, REL, SLC12A3, ITK, CD70, RC3H1, NKX2-1, BCAP31, ELF4, HMOX1, RNU7-1, ALPK1, C1QB, PTPN6, LAMC2, SLC35C1, LAMA3, PSAP, ATP5F1B, C2orf69, ZFHX2, ELP1, ZNFX1, ADAR,
PEX6, SLC41A1, PSMB4, MAN2B2, COG7, CBLB, STING1, RNF31, TRNT1, OFD1, STIM1, MCTS1, RNASEH2A, NTRK1, LAMB3, TNFRSF1A, GALC, NAXD, ASAH1, PMP22, WDR1, QDPR, PTS, SYK, RIPK1,
PSMB8, IL2RB, HBB, STK4, SHARPIN, UBA1, RNU4ATAC, ZAP70, PSMG2, NGF, NLRP1, ANKRD55, ORAI1, RNF168, GCH1, DPP9, COG6, TMEM165, LSM11
